Gene list: PMC6680049-41419 2019 1821 MOESM1 ESM.docx-3-differentially Expressed PI3K AKT Members 1 AKT1
Species: Homo sapiens
Database: Enrichr library Rummagene kinases
Study: PMC6680049
Set type: gene sets mined from supplementary tables of open-access papers
Resource: https://rummagene.com/

Genes (18):
PDGFB, EGFR, PRKCA, MAPK1, LAMC2, ITGA3, CCND1, VEGFC, LAMB3, PDGFRB, LAMA5, COL4A2, KITLG, FGF5, FGF2, JAK1, KIT, LAMA1
